# bexarotene

Organism: Homo sapiens
Source: DrugCentral

Targets (11):
- CYP26A1 (cytochrome P450 family 26 subfamily A member 1): pIC50 4.87; enzyme
- CYP26B1 (cytochrome P450 family 26 subfamily B member 1): pIC50 5.23; enzyme
- NR1H2 (nuclear receptor subfamily 1 group H member 2): pEC50 6.36; nuclear other
- NR1H3 (nuclear receptor subfamily 1 group H member 3): pEC50 6.71; nuclear other
- PPARG (peroxisome proliferator activated receptor gamma): antagonist; pIC50 5.52; nuclear hormone receptor
- RARA (retinoic acid receptor alpha): pKi 6.74; nuclear hormone receptor
- RARB (retinoic acid receptor beta): pKi 7.3; nuclear hormone receptor
- RARG (retinoic acid receptor gamma): pKi 6.89; nuclear hormone receptor
- RXRA (retinoid X receptor alpha): agonist; mechanism of action; pKd 7.85; nuclear hormone receptor
- RXRB (retinoid X receptor beta): agonist; mechanism of action; pKi 8.23; nuclear hormone receptor
- RXRG (retinoid X receptor gamma): agonist; mechanism of action; pKi 8.08; nuclear hormone receptor
